Organism: Homo sapiens
Source: Enrichr library TargetScan microRNA 2017
Set type: predicted targets of a microRNA
Resource: http://www.targetscan.org/

Genes (996):
AARSD1, AATF, ABAT, ABCA2, ABCC1, ABCC6, ABCD1, ABCF3, ABL1, ACADSB, ACAP3, ACKR2, ACSF3, ACTN1, ACVRL1, ADAMTS17, ADAMTS4, ADCY9, ADISSP, ADM, AFAP1, AFDN, AFG2A, AFG3L2, AGAP3,
AGPAT1, AGPAT4, AIFM2, AIPL1, AKAP5, AKT1S1, AKT3, ALDH1B1, ALG12, ALG9, ALKBH5, AMER1, AMIGO3, ANAPC2, ANGEL2, ANGPT4, ANK1, ANKRD13B, ANKRD33B, ANPEP, AOPEP, AP1M2, AP3D1, AP4E1, APH1A,
APOBEC3D, APOBEC3F, APOL2, APOL4, AQP1, ARHGAP39, ARHGEF17, ARHGEF26, ARMH3, ARNT2, ARRDC4, ARSA, ARVCF, ASB4, ASCL1, ASPNAT, ATAD3C, ATF7, ATG9A, ATG9B, ATP13A1, ATP1A3, ATP2A3, ATP5MF-PTCD1, ATP6V0D2,
AVP, B3GALNT2, B3GALT6, BAHCC1, BBS5, BCKDHB, BCL10, BCL2L13, BCL7A, BCL9L, BCLAF3, BEAN1, BET1L, BLID, BMP3, BMP7, BMP8A, BRD3, C10orf55, C10orf71, C10orf95, C11orf58, C11orf96, C15orf32, C19orf12,
C1orf174, C1QL1, C1QL4, C1QTNF1, C6orf89, C8orf58, C8orf82, CABLES2, CACFD1, CACNG4, CACNG7, CACTIN, CADPS, CALM1, CALM3, CAMK1G, CAMK2N2, CAMKV, CAMSAP1, CAPN15, CARD10, CASKIN1, CASP2, CASP8, CBL,
CBX4, CBX6, CCDC12, CCDC122, CCDC50, CCL22, CD177, CD24, CD81, CD83, CD99L2, CDC37, CDC50B, CDH1, CDH17, CDH22, CDH6, CDIP1, CDK5R1, CDK5R2, CDK9, CDKN2B, CEACAM16, CEACAM8, CEBPB,
CELF1, CELF4, CELF5, CELSR1, CEND1, CENPN, CENPP, CEP170B, CEP44, CEP63, CFAP263, CHD5, CHID1, CHRNA7, CHRNB4, CHST12, CHST13, CHST15, CHST3, CHST6, CKM, CLASP1, CLDN12, CLIC3, CLIP2,
CLN8, CLVS1, CLYBL, CMIP, CMTM3, CNBP, CNNM2, CNNM3, COL18A1, COL23A1, COL5A1, COX16, CPLX1, CPM, CPNE5, CREB3L2, CRHR2, CRMP1, CRTC1, CRX, CRYAA, CSDC2, CSK, CSMD2, CSRP1,
CTF1, CTIF, CTSD, CTSZ, CXCR3, CYB5R3, CYBA, CYCS, CYP11B2, CYP20A1, CYP4F22, CYP4V2, CYTH1, CYTH2, DAGLA, DAND5, DAP, DBH, DCAF16, DCAF4L1, DCDC2, DDA1, DDN, DDR1, DDX39B,
DGKD, DHDDS, DHRS7B, DIDO1, DIP2A, DLG4, DLX2, DMRTA2, DMTN, DMWD, DPYSL4, DRC8, DTWD2, DUSP1, DUSP18, DUSP8, EEIG1, EFNA2, EFNB1, EGLN1, EGR3, EHD2, EIF4EBP2, ELAVL1, ELAVL3,
EMILIN2, ENG, ENO2, EPB41L4A, EPB41L4B, ESR1, EVI5L, EVX1, EXOC3, EXOC5, EXTL1, FAM178B, FAM234B, FAM3A, FAM8A1, FASTKD2, FBXL16, FBXO40, FBXO44, FBXO46, FEV, FEZ1, FHL2, FKBP4, FLAD1,
FLYWCH1, FMNL1, FOXD4L1, FOXD4L3, FOXD4L4, FOXD4L5, FOXD4L6, FOXK1, FOXK2, FOXP4, FTCD, FUT9, FXYD4, FZD2, FZR1, GADD45G, GALNS, GART, GASK1B, GATA4, GATD1, GCOM1, GFER, GFRA1, GHDC,
GHRL, GIMAP6, GINS3, GIT1, GJB3, GJB4, GLB1L2, GLB1L3, GLIS1, GLRA2, GLT1D1, GLYR1, GNAI3, GNL1, GOLGA3, GPER1, GPHN, GPI, GPR107, GPR6, GPRC5B, GREM2, GRK2, GRSF1, GRWD1,
GSDMC, GTF2IRD2, GTF2IRD2B, GTF3C5, GUCA2A, GUCA2B, GUCY1A1, GUF1, GYG2, GYPC, H2AX, H6PD, HDAC10, HDAC2, HIC2, HILPDA, HIP1R, HIPK2, HIPK4, HJURP, HLF, HLX, HMGN5, HOMEZ, HOXB8,
HOXC5, HP1BP3, HPD, HPSE2, HS2ST1, HSD17B13, HTT, ICOSLG, IFI27, IFITM10, IFITM2, IFITM3, IFNAR2, IFNLR1, IFT54, IGDCC4, IGF2, IGF2BP1, IKZF2, IL12RB1, IL17RA, IL21R, IL2RA, IL6R, INAVA,
INHBB, INMT, INSM1, INSR, INSYN2A, IQSEC2, IRS2, ISL2, ISY1-RAB43, ITGAX, JADE1, JAK3, JDP2, JMY, JRK, KANK4, KAT7, KATNAL1, KBTBD12, KCNH4, KCNN3, KCNQ1, KCTD5, KDM4B, KDM6B,
KIAA0825, KIAA0930, KIF1B, KIF3A, KIR2DS1, KIR2DS2, KIR2DS4, KIR3DS1, KLC2, KLF16, KLHL1, KLHL24, KLHL6, KLK9, KNCN, KPRP, KRABD3, KREMEN1, LAMC2, LAMC3, LAMTOR4, LBX2, LDAF1, LFNG, LIF,
LIG1, LILRA6, LIMK1, LINC02693, LINC02875, LINC02897, LINC02902, LLGL1, LMF1, LMLN, LONRF2, LPP, LRP1, LRPAP1, LRRC14, LRRC27, LRRC8A, LRTM2, LTB4R, LUC7L3, LY9, LYNX1, LYPD1, LYZ, LZTS3,
MAF1, MAN1C1, MAP1A, MAP2K4, MAP3K3, MAP7D3, MAPK1IP1L, MAPK8IP2, MAPRE3, MAPT, MARK2, MARK4, MATN1, MATN4, MBOAT1, MBP, MC1R, MCF2L2, MCM5, MDGA1, MDM2, MDM4, MEF2D, MEGF6, MELTF,
METTL8, MEX3A, MEX3C, MGAT5B, MICAL3, MICALL1, MICB, MIDN, MLLT1, MLPH, MMP15, MMRN2, MMS22L, MNT, MNX1, MOB3A, MORN4, MPV17L, MRC2, MREG, MRI1, MRPL30, MRPL42, MRPL44, MRPS16,
MRPS27, MSX1, MTA1, MTMR10, MTPAP, MTR, MTURN, MYCT1, MYT1, N4BP1, NAA50, NABP1, NACC1, NALF1, NANOG, NANOS1, NANP, NATD1, NBL1, NCK2, NCLN, NDE1, NETO1, NF2, NFATC1,
NFIB, NFIC, NFIX, NGFR, NKAIN1, NKX2-8, NKX3-2, NLGN2, NLRC3, NLRC5, NME9, NMUR1, NOL6, NOL9, NONO, NOP53, NPTX1, NRGN, NRIP2, NRROS, NRSN2, NRXN2, NSL1, NTN1, NTNG2,
NTRK3, NTSR1, NUDT19, NXN, NXPH4, OGDHL, OGFOD3, OLFML2A, OPA3, ORC1, OTP, OXNAD1, PACS1, PAFAH1B2, PAICS, PAPOLG, PAQR8, PAQR9, PARD6B, PARP10, PAX2, PCBD2, PCDHB9, PCYOX1L, PDAP1,
PDE4A, PDE6A, PDP2, PDXK, PDZD7, PECAM1, PEDS1, PEMT, PER3, PEX13, PGAM5, PGPEP1, PHEX, PHF12, PHF19, PHF21A, PHLDA1, PHLDB1, PHYHIP, PI4K2A, PIANP, PICK1, PIGR, PIK3C2B, PIP4K2B,
PIP5K1C, PKN3, PLAGL2, PLCD3, PLCXD1, PLEKHG4B, PLEKHH1, PLEKHH2, PLXDC1, PLXNA1, PMP22, POFUT2, POLI, POLR1G, POLR2E, POLR2M, POM121, POM121C, POPDC1, POU2F3, PPARGC1A, PPDPF, PPFIA3, PPIL6, PPP1R12B,
PPP1R27, PPP1R9B, PPP2R5B, PPP6C, PRDM12, PRDM16, PRKCSH, PROM2, PRR12, PRR18, PRRC2B, PRRT1, PRSS16, PSAPL1, PSD3, PSMD8, PTCD1, PTCHD4, PTGDR2, PTGFRN, PTPN1, PTPN3, PTPRE, PTPRT, PTPRU,
PWWP2B, PXMP4, QKI, QSOX2, QTRT2, R3HDM4, RAB11FIP1, RAB22A, RAB37, RAB3D, RAB40C, RAB43, RAC1, RALGPS1, RARA, RASGRF1, RASL10A, RAX2, RBMS2, RBMS3, RBPMS2, RELL1, REM2, REPS2, RFT1,
RGMA, RGS11, RHOB, RIMKLA, RIPPLY3, RLIM, RNF121, RNF220, RNF223, RNF7, RNPS1, ROBO2, RPH3A, RPL13A, RPL27A, RPRM, RPRML, RPS6KA2, RRM2B, RSPO4, RUBCN, RUNX1, SAMD10, SARM1, SASH3,
SCAMP4, SCAMP5, SCML4, SCN1B, SCN3B, SCN4A, SCNM1, SCRT1, SCRT2, SDS, SEC14L3, SEMA6B, SEMA6C, SERPINB9, SFMBT2, SFXN2, SGPP2, SH3BP1, SH3BP2, SH3BP5L, SH3GL1, SH3PXD2A, SHANK3, SHISA7, SHISA9,
SHOX, SIX2, SKAP2, SKIDA1, SLC12A8, SLC13A1, SLC16A2, SLC16A4, SLC17A5, SLC22A23, SLC25A32, SLC25A35, SLC25A47, SLC2A4, SLC30A5, SLC30A6, SLC30A7, SLC31A2, SLC35F1, SLC35F6, SLC36A1, SLC38A12, SLC39A8, SLC41A1, SLC41A2,
SLC43A2, SLC46A1, SLC4A1, SLC60A1, SLC6A6, SLC6A9, SLC8A2, SLC9A3, SLC9A8, SLITRK1, SLITRK2, SLU7, SMG6, SNCB, SNPH, SNRNP48, SNX1, SNX11, SNX15, SNX27, SORT1, SOX12, SOX21, SP6, SPATA2,
SPATS2L, SPG7, SPHK2, SPI1, SPIB, SPIRE2, SPN, SPON1, SPPL2B, SPRN, SPSB1, SPTB, SPTSSA, SRD5A3, SRGAP1, SRM, SRP54, SS18, SS18L1, SST, ST3GAL1, ST6GAL2, STAC3, STARD13, STC2,
STEEP1, STK10, STK35, STK4, STKLD1, STMN1, STMN4, STN1, STRN4, SURF4, SVOP, SYDE2, SYNGR3, SYNJ2BP-COX16, SYT15, TAF8, TAPBP, TASOR, TAT, TBC1D1, TBC1D22B, TBC1D24, TBC1D5, TBCCD1, TBX2,
TCF23, TCF7L1, TCP10L, TEF, TERT, TFDP2, TGFB1I1, TGIF2, THEM4, THUMPD2, THY1, TINAGL1, TK1, TLCD5, TLE5, TLN2, TLR5, TMC8, TMEM102, TMEM120B, TMEM143, TMEM144, TMEM184B, TMEM192, TMEM201,
TMEM222, TMEM25, TMEM250, TMEM266, TMEM63A, TMEM79, TNFRSF10B, TNFRSF12A, TNFRSF25, TNRC18, TNRC6C, TNS1, TOB2, TOR1AIP2, TOR4A, TOX2, TP53AIP1, TP53I11, TP53INP2, TPPP, TRAF3, TRAF4, TRAF6, TRAK1, TREM1,
TRERF1, TRIM13, TRIM59, TRIM6, TRIM67, TRMT5, TRMT61A, TRMT9B, TRPC7, TRPM8, TSNARE1, TSPAN18, TSPAN33, TSPAN9, TSPEAR, TSPYL1, TTBK1, TTC9, TTC9B, TTPA, TTYH2, TUBB3, TULP4, TVP23C, TYSND1,
UBA52, UBE2H, UBE3C, UBFD1, UBOX5, UBR7, ULBP2, ULK3, UMPS, UNC5C, UQCC3, URI1, USP10, USP28, USP40, UTP11, UTP15, VAMP3, VCF1, VDR, VEGFA, VIPR2, VPS13C, VPS25, VSIG8,
VSIR, VSTM4, WDFY2, WDR20, WDR86, WHAMM, WNT1, XKR5, XTBD1, YAF2, YES1, YJU2B, YTHDC1, ZBTB45, ZBTB7A, ZBTB8A, ZBTB8B, ZC3H12A, ZDHHC19, ZDHHC5, ZFAND5, ZFAT, ZFP30, ZFP36L2, ZFP82,
ZFPL1, ZFTA, ZKSCAN3, ZNF212, ZNF264, ZNF280B, ZNF282, ZNF304, ZNF320, ZNF385A, ZNF43, ZNF431, ZNF436, ZNF445, ZNF468, ZNF490, ZNF543, ZNF568, ZNF595, ZNF621, ZNF674, ZNF696, ZNF697, ZNF701, ZNF709,
ZNF714, ZNF747, ZNF771, ZNF780B, ZNF783, ZNF785, ZNF816-ZNF321P, ZNF835, ZNF837, ZNF850, ZNF862, ZNHIT6, ZNRF1, ZPBP2, ZSCAN22, ZSWIM4, ZSWIM7, ZW10, ZYG11A, ZYG11B, ZYX

Gene set: hsa-miR-4649-5p
